positive regulation of transcription from RNA polymerase II promoter in response to cold (GO:0061411)
Rattus norvegicus, miEAA, GO Annotations indirect mature

microRNAs (1):
- rno-miR-27a-5p
